PD140116
Homo sapiens, Probes & Drugs

Targets (9):
- FTL (ferritin light chain): biochemical pActivity 4.5
- GSR (glutathione-disulfide reductase): biochemical pActivity 4.24
- ALDH1A1 (aldehyde dehydrogenase 1 family member A1): biochemical pActivity 4.65
- TGR: biochemical pActivity 6.35
- SRTA: covalent
- RORC (RAR related orphan receptor C): biochemical pActivity 4.62
- GFER (growth factor, augmenter of liver regeneration): biochemical pActivity 5.25
- MPI (mannose phosphate isomerase): biochemical pActivity 4.4
- TPR (translocated promoter region, nuclear basket protein): biochemical pActivity 5.77
